Phenotype: inviable after spore germination, multiple cell divisions, spheroid cell
Species: Schizosaccharomyces pombe
Database: PomBase single-locus phenotype annotations
Description: A phenotype in which a spore germinates to produce a cell that is spheroid, and undergoes two or more rounds of cell division and then dies.
Identifier: FYPO:0002302
Synonyms: inviable after spore germination, multiple cell divisions, rounded cell; inviable following spore germination, multiple cell divisions, spheroid cell; inviable germinated spore, multiple cell divisions, spheroid cell; lethal after spore germination, multiple cell divisions, spheroid cell
Parent terms: is a inviable after spore germination, multiple cell divisions, abnormal morphology

Genes whose perturbation gives this phenotype (4):
- sog2 (leucine-rich repeat protein Sog2): sog2delta (deletion, microscopy) PMID:23649273
- nak1 (PAK-like kinase Nak1): nak1delta (deletion, microscopy) PMID:15731009; nak1delta (deletion, microscopy) PMID:12427731
- shk1 (PAK-like kinase Shk1): shk1delta (deletion, microscopy) PMID:7597098
- rhb1 (Rheb GTPase Rhb1): rhb1delta (deletion, microscopy) PMID:10835385
